# ZNF366 (zinc finger protein 366)

Organism: Homo sapiens
Source: ChEA3 tissue library, heart
Content: genes co-expressed with the factor in samples of this tissue

Co-expressed genes (300):
PSMD10P3 PRSS2 HABP2 KBTBD11 MYO16 KLHL6 FAF1 RP11-466J24.1 C10orf90 AFF3 SH3PXD2B FERRY3 C1GALT1P1 TG NEU3 DIP2C-AS1 CACNA1I ALOXE3 NEK4 LARP7P3 ZNF831 AK9 AP3M1 AC008072.1 DSC3
RP13-582O9.6 HOXC6 DNASE1 ARHGEF18 ICAM5 ANKRD13D RP11-506B6.5 TGFB3 ADPRS CCNO U66059.29 PRSS59P TUT1 CFAP97 SESN3 GOLGA6C DMWD SLC27A2 PRSS22 POU2F2 ZCCHC3 OPN4 RSPH6A HEBP2 ERLIN2
METTL22 ZNF671 UBXN1 RP11-566K19.9 GPRASP1 AC110926.4 PRSS3 TTC6 TMEM101 ACSM2B PKD1 ACSM2A AGBL4 HPS5 TTC23 GOLGA6L4 TAP2 ADH1A CAPN10 MTCL1 SLC9A8 REXO1L6P RAG2 CCDC144NL PRPF3
DTNA TOR4A DIO2 STAB2 PPIAP25 RP11-5P22.1 CYP3A5 ZBTB46 TBCK PCGF1 RAD51AP1P1 TATDN2P1 PPIAP7 OR2Z1 RP11-76E16.2 AFG3L2P1 CTD-2086L14.1 MTF1 RP11-434D2.9 TMEM156 MUC6 POU6F2 WFDC1 MUCL3 NOX5
HSPA7 C1QTNF7 GABBR2 FBXO48 PLCB2 TM4SF4 IL17RB CDC50B DEFA1 LGI4 MYO1H LRRTM4 PRPH ST8SIA5 MUTYH APOBR PSKH1 RTEL1-TNFRSF6B FHOD1 SACK1F SEC14L2 FAM174C MAP3K13 ALG1L1P SCARA3
HDHD3 NADSYN1 EFCAB12 SMG1P7 XAF1 TICRR CYP17A1 AC087499.5 CNGB1 RASEF OTUD7B DNAJC1 GTF2E2 SEMA7A SNUPN DBT MPPED2 INTS7 RPGR FAM20A PKD1P6 RP11-1212A22.4 RIPK1 REEP1 TTPAL
ATAD3B CLEC16A KRT8P46 SMARCAL1 WDR72 RIC3 ITGA4 ZMIZ2 ERCC6 EDC4 MARCHF4 GTPBP1 DIP2A SALL4P5 HLF UVRAG CHST14 KEAP1 TVP23B MRPS5 AKIRIN2 DMKN TRAPPC4 WWP2 AKR1C1
HSBP1 NSD1 LRRC8C UTP11 FOXA2 WDR3 IDH3B MICALL1 FKBP1A STK31 MYO10 PKHD1L1 ZNF605 ZNF280D SASH1 AGPAT3 GTF2F1 ALOX12 VPS53 MGST1 CIRSR AKNA FAM228B SPOCK2 ZC3H13
DUT GRID2 ADCY4 NAV2 CDK16 E2F7 BCL9L RP11-505K9.4 KLHL25 TINCR EPN1 CPVL SETD5 PLEKHA1 ABCA9 EIF3B BMP1 ZNF142 FGFR2 LONP1 VN1R64P OR2T34 HDGFL1 MUCL1 OR10G9
KRT8P34 GPR32 AC009120.8 FEN1P1 GOLM2P1 RP11-209D20.2 FAM170A CYP4F22 DBX1 SLC25A1P1 SYCN KRT83 RP11-510M2.4 KRT8P21 KRT8P37 AC018442.1 RP11-482L11.1 OR2T3 RP11-359P18.7 OR5M7P RP11-146F11.3 KRT8P13 MARK2P17 RPL23AP75 DRC1
RP11-578F21.4 NMUR2 KRT8P42 CALHM4 WDR87 COL6A5 FKBP1C HSPA8P5 GPR88 MCHR1 KRT8P50 GLRA4 PTCH1 RP4-673D20.3 MIA2 RP11-713H12.2 RGSL1 TRPM8 OSM WNT4 SLAMF6 FAM186B FPR2 AMER2 RP11-334L9.1
GP1BA NWD1 SH2D4B SLC10A6 CHRNB2 OPRK1 BSN HTN1 SLC7A4 TTLL10 ESPNL ADAMTS7P3 BANK1 SEC14L4 HOXA11 RBP5 RTN4RL2 ZNF239 TESK2 TAGAP FAM227B ADAMTS17 ABHD1 ELMOD1 RPSAP52
